# Hydrocephalus (MPATH:639)

Organism: Mus musculus
Source: Enrichr library KOMP2 Mouse Phenotypes 2022
Set type: genes associated with a phenotype
Resource: https://www.mousephenotype.org/

Genes (15):
- Adgb (androglobin)
- Cep41 (centrosomal protein 41)
- Cfap57 (cilia and flagella associated protein 57)
- Cyrib (CYFIP related Rac1 interactor B)
- Dnah2 (dynein, axonemal, heavy chain 2)
- Eif4enif1 (eukaryotic translation initiation factor 4E nuclear import factor 1)
- Gnl1 (guanine nucleotide binding protein-like 1)
- Lbr (lamin B receptor)
- Lrrc56 (leucine rich repeat containing 56)
- Pcm1 (pericentriolar material 1)
- Mcidas (multiciliate differentiation and DNA synthesis associated cell cycle protein)
- Pdcd6ip (programmed cell death 6 interacting protein)
- Phip (pleckstrin homology domain interacting protein)
- Selenon (selenoprotein N)
- Setd3 (SET domain containing 3)
